GO term: Fanconi anaemia nuclear complex
Species: Dictyostelium discoideum
Database: Gene Ontology annotations
Description: A protein complex composed of the Fanconi anaemia (FA) proteins including A, C, E, G and F (FANCA-F). Functions in the activation of the downstream protein FANCD2 by monoubiquitylation, and is essential for protection against chromosome breakage.
Identifier: GO:0043240
Synonyms: FA complex; FA core complex; FA nuclear complex; Fanconi anaemia complex
Parent terms: is a nuclear protein-containing complex
Aspect: cellular component
Evidence codes: IBA biological aspect of ancestor; IEA electronic annotation

Genes annotated directly (2):
- DDB_G0279669 (hypothetical protein): part of, IEA; IBA
- DDB_G0292744 (hypothetical protein): part of, IEA
